Organism: Mus musculus
Source: miEAA, miRWalk GO mature

microRNAs (12):
mmu-miR-30b-5p mmu-miR-27b-3p mmu-miR-30a-5p mmu-miR-24-3p mmu-miR-30e-5p mmu-miR-1a-3p mmu-miR-363-3p mmu-miR-30c-5p mmu-miR-30d-5p mmu-miR-26a-5p mmu-miR-125b-5p mmu-miR-223-3p

microRNA set: GO0060536 cartilage morphogenesis
